Organism: Homo sapiens
Source: Harmonizome dataset COMPARTMENTS Text-mining Protein Localization Evidence Scores
Set type: cellular component
Association: protein-cellular component associations from automated text-mining of biomedical literature
Measurement: association by text-mining

Genes (271):
EIF5, EIF5B, EIF4B, EIF4G1, EIF4E, EEF2, RPS6, RPL13A, NMD3, EIF6, RPS5, EEF1A1, RPL24, LAS1L, RPS2, RIOK2, RPS14, RPL7, RPL10A, RACK1, EIF2S1, RPS7, RPS12, RPL10AP3, MRPL13,
RPS20, RPL10, RPS15, ETF1, RPS8, EIF2S2, RPL11, RPS19, MRM2, EBNA1BP2, EIF4H, PABPC1, MDN1, EIF3CL, SBDS, RPS23, EIF3C, TEX10, RPS18, ABCE1, BYSL, CHAF1B, ZNF185, EIF3G, RPL14,
WDR18, RCL1, RPL29, RPS15A, EIF3E, RPL36AL, RPL23, EIF4EBP1, NOB1, RSL24D1, RPS18P12, SYNCRIP, WDR3, LARP4B, LTV1, BMS1, RPS3, RPL3, MKNK1, RPL4, RPS28, NSA2, NGDN, RNASEH2A, RRP36,
RPS13, EEF2KMT, RPS21, SPATS2L, MGAM, RPS29, BOP1, ELF2, RPS6KB1, LTO1, BUD23, KRTAP1-3, DDX19B, RPL27, SKIC2, EIF1AY, EIF5A, MRPS12, RPL15, EIF1AX, KRTAP1-1, ADGRE2, EIF3B, RPS25, NOP14,
PGAM5, PRMT3, RPL5, PES1, EIF4EBP2, TUT4, XPO1, RPL36, RPL18A, RIOK3, SLC7A10, GNAI1, EIF3L, RPL9, MTOR, EIF3F, EMG1, PHF2, EIF3H, GTPBP4, SENP3, RPL26, SECISBP2, SURF2, RPS9,
DOHH, FXR1, PRAMEF10, MIR98, RPS10, HNRNPK, RPL36A, UTP6, FXR2, EIF4E1B, KRR1, RPL22, CLCA4, CSN1S1, CSNK1A1, UBA52, RBM22, DDX47, EIF2AK1, EIF4A3, CLCA2, DHX40, KGD4, TOMM40, NXT1,
RPL39, CLCA1, ZNF24, RPL12, IPO11, DNAJC3, GUCA2B, DEFA1B, FLVCR1, ERAL1, WDR12, SLC38A2, PAPSS1, DEFA1, RPL35, TMTC1, EEF1A2, DHRS2, RPS27, RPS16, PELP1, OLA1, RPL13, UTP18, IGHMBP2,
GRSF1, PDCD4, ABCD3, NOL9, MRPS22, PPP1R1B, PSMD11, LGTN, RPS27L, UACA, PAIP1, TSR1, RPS3A, P4HTM, INS, MKNK2, ELF5, YRDC, CDV3, RPL8, DDX6, RPL7P32, HSPD1, DAZAP2, RPL41,
RPSA, LPO, SSB, EIF3K, GPR162, RPL37, DDX17, PAIP2, UBR2, MOV10, MSI1, ASCC3, DDX21, CDSN, EPRS1, RPL32, EIF4A2, NXF1, SH2D3A, RPL27A, DDX56, APBA1, AGO1, DDX24, SNRNP200,
FBN2, TST, GFM1, LOX, CLCN6, DHPS, RNASEL, UBR1, PNPT1, RPL34, EME1, DYNC1LI1, SLC25A1, RPS6KA1, HSPA4, RPL6, KRIT1, FTSJ1, ACTB, RPL35A, TSKU, UBA2, RPL19, IFIT2, CTPS1,
ACTG1, IFNG, SELENOS, GCDH, ABCA2, EBAG9, SPTBN1, SLC27A4, RPL7A, EXOSC4, FMR1, RNASET2, SLC35B2, TRIM25, ENY2, MIER1, SLC2A5, RPS6KB2, PTBP1, FAU, RNMT

Gene set: cytosolic ribosome
A ribosome located in the cytosol. (Gene Ontology, GO_0022626)
